# Mitochondrial Uncoupling

Organism: Rattus norvegicus
Source: Reactome, Enrichment Map gene sets
Note: members projected from human orthologs

Genes (7):
- Pm20d1 (peptidase M20 domain containing 1)
- Slc25a14 (solute carrier family 25 member 14)
- Slc25a27 (solute carrier family 25, member 27)
- Slc25a4 (solute carrier family 25 member 4)
- Ucp1 (uncoupling protein 1)
- Ucp2 (uncoupling protein 2)
- Ucp3 (uncoupling protein 3)

Identifier: 10184563
